PMC5709375-41598 2017 16687 MOESM2 ESM.xlsx-468 atRA up-Gene
Homo sapiens, Enrichr library Rummagene signatures

Study: PMC5709375
Set type: gene sets mined from supplementary tables of open-access papers
Resource: https://rummagene.com/

Labelled up (106):
- AADAC (arylacetamide deacetylase)
- ABCC4 (ATP binding cassette subfamily C member 4 (PEL blood group))
- ADH1A (alcohol dehydrogenase 1A (class I), alpha polypeptide)
- ADH1B (alcohol dehydrogenase 1B (class I), beta polypeptide)
- ADH1C (alcohol dehydrogenase 1C (class I), gamma polypeptide)
- AGR2 (anterior gradient 2, protein disulphide isomerase family member)
- ARHGEF6 (Rac/Cdc42 guanine nucleotide exchange factor 6)
- BAMBI (BMP and activin membrane bound inhibitor)
- BHLHE41 (basic helix-loop-helix family member e41)
- BTG2 (BTG anti-proliferation factor 2)
- C4BPA (complement component 4 binding protein alpha)
- CARD6 (caspase recruitment domain family member 6)
- CD22 (CD22 molecule)
- CDH5 (cadherin 5)
- CFI (complement factor I)
- CHST9 (carbohydrate sulfotransferase 9)
- CMYA5 (cardiomyopathy associated 5)
- CNGA1 (cyclic nucleotide gated channel subunit alpha 1)
- CP (ceruloplasmin)
- CRISP2 (cysteine rich secretory protein 2)
- CROT (carnitine O-octanoyltransferase)
- CSF3R (colony stimulating factor 3 receptor)
- CTSS (cathepsin S)
- CXCL17 (C-X-C motif chemokine ligand 17)
- CYP26A1 (cytochrome P450 family 26 subfamily A member 1)
- CYP27A1 (cytochrome P450 family 27 subfamily A member 1)
- CYP2B6 (cytochrome P450 family 2 subfamily B member 6)
- CYP4X1 (cytochrome P450 family 4 subfamily X member 1)
- DHRS3 (dehydrogenase/reductase 3)
- EPB41L4A (erythrocyte membrane protein band 4.1 like 4A)
- ERP27 (endoplasmic reticulum protein 27)
- ETV1 (ETS variant transcription factor 1)
- EYA2 (EYA transcriptional coactivator and phosphatase 2)
- FN1 (fibronectin 1)
- FOXA1 (forkhead box A1)
- FRMD7 (FERM domain containing 7)
- GABRP (gamma-aminobutyric acid type A receptor subunit pi)
- GPRC5B (G protein-coupled receptor class C group 5 member B)
- HEPACAM2 (HEPACAM family member 2)
- HOXB2 (homeobox B2)
- HSD17B2 (hydroxysteroid 17-beta dehydrogenase 2)
- IFFO2 (intermediate filament family orphan 2)
- IFIT2 (interferon induced protein with tetratricopeptide repeats 2)
- IFIT3 (interferon induced protein with tetratricopeptide repeats 3)
- IGFBP3 (insulin like growth factor binding protein 3)
- INSR (insulin receptor)
- IQGAP2 (IQ motif containing GTPase activating protein 2)
- IVL (involucrin)
- KRT4 (keratin 4)
- LCN2 (lipocalin 2)
- LRG1 (leucine rich alpha-2-glycoprotein 1)
- MGAM2 (maltase-glucoamylase 2 (putative))
- MSMB (microseminoprotein beta)
- MUC20 (mucin 20, cell surface associated)
- NAV2 (neuron navigator 2)
- NR2F2 (nuclear receptor subfamily 2 group F member 2)
- NRP2 (neuropilin 2)
- PADI3 (peptidyl arginine deiminase 3)
- PALMD (palmdelphin)
- PELI2 (pellino E3 ubiquitin protein ligase family member 2)
- PIP (prolactin induced protein)
- PLEKHS1 (pleckstrin homology domain containing S1)
- PLPP3 (phospholipid phosphatase 3)
- POU2AF2 (POU class 2 homeobox associating factor 2)
- POU2AF3 (POU class 2 homeobox associating factor 3)
- PRDM1 (PR/SET domain 1)
- PRKAR2B (protein kinase cAMP-dependent type II regulatory subunit beta)
- PTGES (prostaglandin E synthase)
- RAD51AP2 (RAD51 associated protein 2)
- RAI14 (retinoic acid induced 14)
- RAP2C (RAP2C, member of RAS oncogene family)
- RASL11A (RAS like family 11 member A)
- RASSF6 (Ras association domain family member 6)
- RGS2 (regulator of G protein signaling 2)
- RNASE6 (ribonuclease A family member 6)
- RNASEL (ribonuclease L)
- SAMD9L (sterile alpha motif domain containing 9 like)
- SGPP1 (sphingosine-1-phosphate phosphatase 1)
- SLC15A2 (solute carrier family 15 member 2)
- SLC39A2 (solute carrier family 39 member 2)
- SLC46A3 (solute carrier family 46 member 3)
- SLC6A14 (solute carrier family 6 member 14)
- SNCAIP (synuclein alpha interacting protein)
- SNRPN (small nuclear ribonucleoprotein polypeptide N)
- SNURF (SNRPN upstream open reading frame)
- SPIC (Spi-C transcription factor)
- SPINK8 (serine peptidase inhibitor Kazal type 8 (putative))
- SRI (sorcin)
- SRPX2 (sushi repeat containing protein X-linked 2)
- ST3GAL1 (ST3 beta-galactoside alpha-2,3-sialyltransferase 1)
- STRA6 (signaling receptor and transporter of retinol STRA6)
- STX19 (syntaxin 19)
- SYTL5 (synaptotagmin like 5)
- TCEAL3 (transcription elongation factor A like 3)
- TCEAL5 (transcription elongation factor A like 5)
- TCHHL1 (trichohyalin like 1)
- TF (transferrin)
- TFPI2 (tissue factor pathway inhibitor 2)
- TLR3 (toll like receptor 3)
- TMPRSS4 (transmembrane serine protease 4)
- TNFSF10 (TNF superfamily member 10)
- TNFSF15 (TNF superfamily member 15)
- TP53INP1 (tumor protein p53 inducible nuclear protein 1)
- TRIM31 (tripartite motif containing 31)
- USP27X (ubiquitin specific peptidase 27 X-linked)
- YME1L1 (YME1 like 1 ATPase)
